Gene set: ATM
Species: Homo sapiens
Database: Enrichr library BioPlex 2017
Set type: proteins that physically interact with the named protein or belong to its complex
Resource: http://bioplex.hms.harvard.edu/

Genes (11):
APLNR BSG C5AR2 CD274 CD70 EDNRB LPAR4 MAS1 NPY2R OPRM1 P2RY8
